Organism: Drosophila melanogaster
Source: Alliance of Genome Resources disease annotations
Evidence codes: IEA electronic annotation

Associated genes (1):
- 5-HT2B (5-hydroxytryptamine (serotonin) receptor 2B): implicated via orthology, IEA based on HTR2A (Hsa)

Disease: alcoholic psychosis
An alcohol-induced mental disorder involving prominent hallucinations and delusions occurring during or shortly after acute alcohol intoxication or withdrawal.
Identifier: DOID:252
Synonyms: alcoholic psychoses
Parent terms: is a alcohol-induced mental disorder
